# membrane depolarization during bundle of His cell action potential (GO:0086048)

Organism: Mus musculus
Source: miEAA, GO Annotations indirect mature

microRNAs (2):
mmu-miR-17-5p mmu-miR-301b-3p
